# mir-374

Organism: Mus musculus
Source: miEAA, miRBase Family precursor

microRNAs (2):
mmu-mir-374b, mmu-mir-374c
